Sodium Nitrite
Homo sapiens, Harmonizome dataset CTD Gene-Chemical Interactions

Link: http://ctdbase.org/detail.go?type=chem&acc=D012977
Set type: chemical
Association: gene-chemical associations by manual literature curation
Measurement: association by literature curation

Genes (12):
- ACHE (acetylcholinesterase (Yt blood group))
- CCNB1 (cyclin B1)
- CHEK1 (checkpoint kinase 1)
- CXCL8 (C-X-C motif chemokine ligand 8)
- HELLS (helicase, lymphoid specific)
- IL1B (interleukin 1 beta)
- IL33R (interleukin 33 receptor)
- IL6 (interleukin 6)
- MCM3 (minichromosome maintenance complex component 3)
- RAD51AP1 (RAD51 associated protein 1)
- STMN1 (stathmin 1)
- TNF (tumor necrosis factor)
